Relations of Homo sapiens RAB3A in MSigDB transcription factor motif sets, through Pathway Commons

RAB3A has its expression controlled by CREB1; E4F1; ESRRA; MAZ; MYOD1; REPIN1; RORA; SF1; SREBF1; TCF12; TFAP4.